Organism: Homo sapiens
Source: CellMarker 2.0
Tissue: Nasopharynx
Condition: Nasopharyngeal Cancer

Marker genes (1):
- CD163 (CD163 molecule): experiment (PMID 35096485)

Cell type: M2 macrophage, Nasopharynx, Nasopharyngeal Cancer
Cell Ontology: CL:0000890
Papers: Dissecting the heterogeneity of the microenvironment in primary and recurrent nasopharyngeal carcinomas using single-cell RNA sequencing. Oncoimmunology 2022 (PMID 35096485)
